developmental dysplasia of the hip
Xenopus laevis, Alliance of Genome Resources disease annotations

A bone development disease characterized by abnormality of the seating of the femoral head in the acetabulum.

Identifier: DOID:0060930
Synonyms: acetabular dysplasia; DDH; developmental hip dysplasia
Parent terms: is a bone development disease; is a Congenital Hip Dislocation
Child terms with annotated genes: developmental dysplasia of the hip 1 (2)
Evidence codes: IEA electronic annotation

Associated genes (4):
- trim33.S (tripartite motif containing 33 S homeolog): implicated via orthology, IEA based on TRIM33 (Hsa)
- lrp1.L (LDL receptor related protein 1 L homeolog): implicated via orthology, IEA based on LRP1 (Hsa)
- lrp1.S (LDL receptor related protein 1 S homeolog): implicated via orthology, IEA based on LRP1 (Hsa)
- trim33.L (tripartite motif containing 33 L homeolog): implicated via orthology, IEA based on TRIM33 (Hsa)

Further genes annotated to more specific terms (2):
- gdf5.S (growth differentiation factor 5 S homeolog)
- gdf5.L (growth differentiation factor 5 L homeolog)
